Organism: Homo sapiens
Source: Enrichr library Rare Diseases GeneRIF ARCHS4 Predictions
Set type: genes associated with a disease
Resource: https://www.ncbi.nlm.nih.gov/gene/about-generif

Genes (200):
ABCB4, ABCC6P1, AC008072.1, AC010091.1, AC226119.4, ACCSL, ACTL8, ADAD1, ADAM32, ALG1L15P, AP002962.1, ARB2BP, ARMC2, ASS1P11, AURKC, B3GNT2, BCL2L10, BEST3, BMP15, BMP6, BOD1, BPGM, BTG4, C11orf40, C4orf50,
C4orf51, CARMIL1, CCDC15, CCDC169, CCDC27, CCNB3, CDK7, CFAP58, CFAP69, CFAP96, CH507-42P11.2, CNBD1, CUL5, CYP46A1, DCDC2, DCDC2C, DDX10, DEPDC7, DLGAP5, DMRTB1, DNAI7, DNMT1, DPPA3, DPPA3P2, DPPA5,
DYNAP, EBLN1, EIF3KP2, EIF4E1B, ESCO2, EZHIP, FAM13A, FAM220A, FAM228A, FBXO15, FBXW12, FGF13, FIGLA, GABRR3, GDAP1, GDF9, GEMIN5, GNA14, GNAT2, GPR39, GTF2A1L, H1-1, H1-8, HENMT1, HERC6,
HHLA2, HNRNPA1P8, HPF1, HSF2BP, IPO8, IQCF3, IQUB, IWS1, KATNAL1, KCNK9, KCNV1, KHDC3L, KPNA7, LDHAL6A, LOC100421166, LRRC49, MICAL2, MKRN6P, MSRA, MYO1H, NAA11, NANOS1, NCAPD2P1, NEK1, NLRP11,
NLRP13, NLRP4, NLRP5, NLRP8, NLRP9, NPM2, OOEP, OOSP1, OOSP2, OR8G5, OTX2, PABPN1L, PADI6, PAIP1, PARL, PATL2, PCP4L1, PDE6C, PDE8B, PGBD2, PHACTR3, PHEX, PIWIL3, PKD1L3, PNLDC1,
POLB, PRDM10, PROSER1, PTTG1, RBM46, REC114, REDIC1, RGS2, RIIAD1, RNF34, RNF38, RP1-253B10.1, RP11-119D9.4, RP11-203I2.2, RP11-455G16.1, RP11-529J17.3, RP11-574M7.1, RP11-723O4.6, RP3-454G6.2, RP3-468K18.7, SAXO1, SH2D4A, SIN3A, SLC38A8, SLC6A5,
SOHLH2, SOX30, SPDL1, SPDYC, STAG3, SUPT20HL2, SVOPL, SYCP2, TCL1A, TDRD1, TECTA, TENT4A, TEX9, TGM7, TIAM1, TLE6, TMC3, TOPAZ1, TPRXL, TRAPPC3L, TRIM77, TUBB7P, TUBB8, TUBB8B, TUBB8P10,
TUBB8P11, TUBB8P4, TUBB8P6, TUBB8P7, TUBB8P8, TUBB8P9, TUBBP5, UBE2Q2, UBE2U, UHRF1, UNC13C, USP2, WEE2, ZAR1, ZAR1L, ZC2HC1B, ZFPM2, ZNF155, ZNF215, ZNF471, ZNF840P, ZP1, ZP2, ZP4, ZSWIM3

Gene set: Cone dystrophy X-linked with tapetal-like sheen
